# golgi membrane (I) (M113)

Organism: Homo sapiens
Source: Blood transcription modules (Li and others, 2014)

Genes (10):
SORT1, PDGFC, STEAP4, CSGALNACT1, SGMS2, GASK1B, LPCAT2, WLS, TLR8, B3GNT5
